Organism: Mus musculus
Source: Enrichr library MGI Mammalian Phenotype 2017
Set type: genes associated with a phenotype

Genes (93):
Tk1, Hoxb4, Tnfsf13b, Pikfyve, Nlk, Fubp1, Arid5b, Sirt6, Hax1, Rras2, Foxn1, Esr2, Trp53, Igll1, Bag4, Mdm2, Elavl1, Igh-J, Tle4, Traf3, Il7r, Abl1, Lbr, Odad2, Dnajc11,
Kit, Nkx2-5, Dock2, Bcl6, Hoxa9, Smad3, Ewsr1, Ahr, Siae, Xrcc5, Sp4, Prkdc, Msi2, Fig4, Rag1, Il2rg, Blnk, Ifngr1, Qsox1, Ap1b1, Ercc1, Pfdn1, Mybl1, Rps27l, Zfpm1,
Btk, Cacybp, Pik3cd, Sgpl1, Rassf2, Lyn, Cdk6, Igf2bp1, Jarid2, Kmt2e, Klhl6, Zic3, Bach2, Odad3, Kat6a, Invs, Pclaf, Col10a1, Il7, Rassf5, Pou2af1, Myc, Akap13, Brca2, Nedd9,
Flt3l, Cys1, Fgf7, Nfat5, Fgf23, Jak3, Nfkb2, Amer1, Xrcc6, Cdkn1b, Igkc, Nodal, Cfc1, Rhoh, Rag2, Dnah11, Cd3g, Bag3

Gene list: MP:0000694 spleen hypoplasia
